# Exfoliative Dermatitis

Organism: Rattus norvegicus
Source: Rat Genome Database disease ontology annotations
Evidence codes: ISO sequence orthology

The widespread involvement of the skin by a scaly, erythematous dermatitis occurring either as a secondary or reactive process to an underlying cutaneous disorder (e.g., atopic dermatitis, psoriasis, etc.), or as a primary or idiopathic disease. It is often associated with the loss of hair and nails, hyperkeratosis of the palms and soles, and pruritus. (From Dorland, 27th ed)

Genes annotated directly (4):
- Abhd5 (abhydrolase domain containing 5, lysophosphatidic acid acyltransferase): ISO from ClinVar PMID:22373837
- Lamb3 (laminin subunit beta 3): ISO from ClinVar PMID:10577906
- Pstpip1 (proline-serine-threonine phosphatase-interacting protein 1): ISO from ClinVar PMID:28492532
- Spink5 (serine peptidase inhibitor, Kazal type 5): ISO from ClinVar PMID:11511292

Further genes annotated to more specific terms (9):
- Cast (calpastatin)
- Cdsn (corneodesmosin)
- Csta (cystatin A)
- Dsg1 (desmoglein 1)
- Dsp (desmoplakin)
- Flg2 (filaggrin 2)
- Krt2 (keratin 2)
- Serpinb8 (serpin family B member 8)
- Tgm5 (transglutaminase 5)

Identifier: DOID:9006215
Synonyms: Dermatitis Exfoliativa; Erythroderma; Erythrodermas; Exfoliative Dermatitides
Parent terms: is a dermatitis; is a Eczematous Skin Diseases
Child terms with annotated genes: peeling skin syndrome (7); Congenital Erythroderma with Palmoplantar Keratoderma, Hypotrichosis, and Hyper-IgE (2)
